Gene list: triglycerides
Species: Homo sapiens
Database: Harmonizome dataset GAD Gene-Disease Associations
Set type: disease
Association: gene-disease associations curated from genetic association studies
Measurement: genetic association by data aggregation from genome-wide association and other genetic association studies

Genes (264):
SFPQ, EDN3, DIP2C, NRXN1, GRIK2, TEK, SSBP3, APOB, BACE2, CILP2, XKR6, PDE1C, FABP2, IGF1, PTPRD, GBE1, ENTPD5, NARS2, HMBOX1, IL1RAPL1, HS3ST4, PRG4, GRM7, LPP, LTBP1,
GCKR, APOA1, LGI2, CAMKMT, TMOD1, COL27A1, SPATA31H1, SPON1, ZNF101, CCSER2, CENPI, FYN, APOC3, BCL7B, SOBP, CHD7, ZMIZ1, TSHZ2, DSCAML1, RAP1GDS1, PFKP, UTP20, FADS1, PEBP4, PINX1,
TMC5, FADS2, SGCZ, ADGRL2, TOMM40, PPM1H, PPARGC1B, PCNT, TDRKH, TAFA1, TTC13, RGS7, KMT2C, POMC, PDE10A, KCNK13, APOA5, MARCO, FADS3, GALNT2, FAM135B, GLIS3, GRM8, AIRE, FRMD5,
KRTAP1-3, SRGAP3, PCDH15, IGFBP4, LPIN2, CCDC141, PCSK7, FAM117B, ATP13A5, ANGPTL3, ARHGEF28, AVEN, GALNT17, ADGRB3, SPNS2, PTN, TBL2, CPNE4, RBFOX3, LIPG, AFF1, RB1, MICB, DPYD, CNTNAP5,
LPL, GHRL, VPS35L, KIAA1217, TRDN, RTN4, ALDH2, MC4R, KCNIP4, ARHGAP26, PDXDC1, PKHD1, KCNK2, PPARG, HMGCL, ASH2L, CLNK, PARVA, HDAC4, MARCHF1, ZRANB3, TYW1B, SCFD1, SLC12A8, DLGAP2,
ACOXL, CERS3, NTM, ERC2, ITPK1, ABCA1, LRIG1, GRID1, RTL4, EHF, PFKL, SCN3B, PLXDC2, MLIP, EPS8, SLC35G5, BLZF1, NBPF3, GALNT15, FRMPD1, EPHA4, FLRT2, PBX4, MASTL, EIF2AK1,
PPARA, SUGP1, TAGLN, PRRX1, FBXL7, R3HDM1, MDGA2, PLA2G6, FBLN5, NOTCH4, NID2, CAPN3, TTC9, STK31, NXPH1, CETP, PACRG, ZNF664, BMAL1, NCAN, UBA5, KEL, KLHL13, DOCK4, FRZB,
PLEKHG1, EPB41L4A, DPP4, PRKAA2, IKZF2, APOA4, PALM2AKAP2, ITPR1, CCP110, ASTN1, ARHGEF38, DCHS2, CD180, F13A1, ESRRG, CDH7, TIMD4, LOC100287651, SUSD4, CCSER1, NUP37, ZPR1, GALNTL6, VIT, INTS10,
TRIB1, METAP1, SCGN, FRMPD4, PSMA8, APOE, SLC26A5, PLTP, PCIF1, CACNA1D, GCK, PCDH9, COBLL1, BUD13, SEMA6D, PLCL2, MAGI1, CADPS2, SIK3, CCDC102B, ARHGAP15, JAKMIP1, PRPF31, CAPSL, BAZ1B,
APOC1, COL1A1, ANK3, MUSK, GPM6A, PRSS38, SYT9, LAMA1, IQGAP2, DTWD2, DOCK7, CSMD1, JMJD1C, MLXIPL, ACBD6, ZC3H7A, GNG4, RASSF8, PDE4D, SV2C, TTN, DAB1, MAGI2, POU6F2, NCAM2,
RABGAP1L, POLR2A, SYNE1, CPLX2, EPHA3, BRD2, NRG1, SLC18A1, LMBRD1, CELSR2, SOX5, ATG4C, QRFPR, LIPC
